cell pole
Rattus norvegicus, Gene Ontology annotations

Either of two different areas at opposite ends of an axis of a cell.

Identifier: GO:0060187
Parent terms: is a cellular anatomical structure
Child terms with annotated genes: apical pole of neuron (1); cell tip (17); basal pole of outer hair cell (1)
Aspect: cellular component
Evidence codes: IEA electronic annotation; ISO sequence orthology

Genes annotated directly (2):
- Astn2 (astrotactin 2): located in, ISO
- Vangl2 (VANGL planar cell polarity protein 2): located in, IEA; ISO

Further genes annotated to more specific terms (19):
- Pkp2 (plakophilin 2)
- Des (desmin)
- Lrit3 (leucine-rich repeat, Ig-like and transmembrane domains 3)
- Pex5l (peroxisomal biogenesis factor 5-like)
- Msn (moesin)
- Gpr179 (G protein-coupled receptor 179)
- Rdx (radixin)
- Trpm1 (transient receptor potential cation channel, subfamily M, member 1)
- Rgs7 (regulator of G-protein signaling 7)
- Tf (transferrin)
- Slc32a1 (solute carrier family 32 member 1)
- Slc3a2 (solute carrier family 3 member 2)
- Gnb5 (G protein subunit beta 5)
- Cacna1c (calcium voltage-gated channel subunit alpha1 C)
- Rab8b (RAB8B, member RAS oncogene family)
- Rgs11 (regulator of G-protein signaling 11)
- Pi4k2a (phosphatidylinositol 4-kinase type 2 alpha)
- Grm6 (glutamate metabotropic receptor 6)
- Ezr (ezrin)
